Organism: Mus musculus
Source: miEAA, miRTarBase mature

microRNAs (10):
- mmu-miR-669m-3p
- mmu-miR-669f-3p
- mmu-miR-466d-3p
- mmu-miR-467g
- mmu-miR-297b-3p
- mmu-miR-467f
- mmu-miR-466a-3p
- mmu-miR-323-3p
- mmu-miR-466e-3p
- mmu-miR-466n-3p

microRNA set: Pira1
